# hypotrichosis 14

Organism: Rattus norvegicus
Source: Alliance of Genome Resources disease annotations
Evidence codes: IEA electronic annotation

A hypotrichosis that is characterized by sparse to absent lanugo-like scalp hair, sparse and brittle eyebrows, and sparse eyelashes and body hair and that has material basis in homozygous or compound heterozygous mutation in the LSS gene on chromosome 21q22.

Associated genes (1):
- Lss (lanosterol synthase): implicated via orthology, IEA based on LSS (Hsa)

Identifier: DOID:0080582
Synonyms: HYPT14
Parent terms: is a hypotrichosis
